Gene set: MAGEE1
Species: Homo sapiens
Database: Enrichr library BioPlex 2017
Set type: proteins that physically interact with the named protein or belong to its complex
Resource: http://bioplex.hms.harvard.edu/

Genes (10):
BCAS3 CRAMP1 CWF19L2 EID2 EID2B GATAD2B KIDINS220 MCC PHAF1 YLPM1
